# anterior outer longitudinal muscle right

Organism: Caenorhabditis elegans
Source: WormBase anatomy annotations

Anterior outer longitudinal male muscle

Genes expressed here (1):
- unc-45 (UNC-45/Cro1/She4 central domain-containing protein): WBPaper00003891

Identifier: WBbt:0003787
Parent terms: is a outer logitudinal muscle
